hsa-miR-3669
Homo sapiens, Enrichr library TargetScan microRNA 2017

Set type: predicted targets of a microRNA
Resource: http://www.targetscan.org/

Genes (344):
AAR2, ABCB10, ABCC6, ABL2, ACAP2, ACOX1, ADCY7, ADI1, AGPAT5, AGPS, AKAP5, ALDH1A3, AMPD3, ANO9, APLNR, APLP2, ARHGEF37, ARL15, ASB5, ATP2A2, BBOF1, BBX, BIK, BLOC1S6, BMPR2,
BRMS1L, C1orf21, C1QTNF8, C3CER1, CACNA1C, CADM1, CALML4, CALN1, CAPZB, CASK, CBFA2T3, CCNC, CCND1, CCT8L2, CD109, CDK6, CDS2, CELSR3, CEP68, CFAP20, CHCHD4, CHMP2B, CHRNB2, CKAP2, CNNM3,
CNOT7, CNTN1, CPSF6, CREBZF, CRKL, CTSE, CWF19L2, DAZ1, DAZ2, DAZ3, DAZ4, DCAKD, DCP1A, DDHD1, DDX55, DEF8, DENND5B, DEPP1, DHCR7, DICER1, DMAC1, DMRT2, DNAJC15, DPY19L4, DSN1,
DSTYK, DTNBP1, DUSP16, EEPD1, EIF5, ELAPOR1, ELMOD1, EMX2, ENAH, EPB41, ESPNL, EYA3, FAM89A, FAM91A1, FBN1, FBXO32, FBXO45, FCGRT, FGFR1, FGFR3, FKRP, FN3KRP, FOXK1, FSHR, GAB1,
GCG, GFRA1, GGPS1, GJA3, GLRX5, GNB3, GNG12, GPR26, GPRC5A, GSKIP, HECA, HEMK1, HGSNAT, HIP1R, HMOX2, HNRNPUL1, HPCAL4, HPS5, HYOU1, IFITM10, IGF1R, IGFBP5, IL19, IQSEC3, KAT7,
KCNH1, KCNJ1, KCNK3, KCTD5, KDM4C, KIAA0930, KIAA1671, KLF13, KLHL36, KMT5B, KPNA4, L3MBTL4, LDHAL6B, LDLRAP1, LMCD1, LONRF2, LPCAT1, LRCH2, LRP12, LRRN2, LTB4R, LYPLA2, MAP2, MAP4, MAP6,
MAPK9, MAU2, MDM4, MED22, MEMO1, MGRN1, MKLN1, MLH1, MN1, MOSMO, MRGPRX2, MTA1, MTHFD2L, MTHFR, MYH9, MYNN, MYO5A, MYRF, N4BP2, NACC2, NAPEPLD, NAV1, NCAM2, NDST1, NETO1,
NFIA, NFYA, NGB, NGFR, NLGN4X, NPAS4, NRBF2, NRP1, NTRK2, NXPH3, OLR1, OPRM1, OSBPL7, OSBPL8, PAIP2B, PAQR8, PARP9, PASD1, PBX4, PCBP2, PCMTD1, PCMTD2, PCOLCE2, PDE4DIP, PDGFB,
PDHA1, PDZD2, PGAP1, PHF14, PHLDA1, PI4KB, PID1, PIGN, PKP1, PLA2G4D, PLA2G5, PLCB3, PLCB4, PLEKHA1, PLXDC1, PNP, PNPLA1, POMT1, PON1, PPM1F, PRDM16, PRKAR1A, PRMT2, PSME3, PTCHD1,
PTMA, PTPN3, QRSL1, RAB22A, RAB27A, RAB39B, RAB6C, RAD21, RAP2A, RASAL2, RAX, RBM14-RBM4, RBM4, REPS2, RETSAT, RFFL, RFX6, RIMOC1, RINL, RNF213, RNF38, RPP25, RPS6KA6, RRAGA, RSF1,
RTCB, RUNX1, RUNX2, S100A7A, SATB1, SELENOS, SEPHS2, SF3B1, SIGLEC7, SIN3B, SLC16A6, SLC25A17, SLC37A3, SLC38A6, SLC4A10, SLC6A8, SLCO2A1, SLITRK5, SMARCA4, SMIM21, SNTA1, SNTB1, SORT1, SOX12, SPHKAP,
SPRING1, SPTA1, SPTAN1, SRSF12, ST3GAL2, ST6GAL1, STOML3, STX2, SULF1, SYT1, SZT2, TBC1D14, TBR1, TCP10L, TENM2, TET3, TGOLN2, TIMP3, TLK2, TMEM119, TMEM135, TMEM213, TMEM47, TMEM50A, TMEM63C,
TMEM87B, TMTC1, TOLLIP, TOMM7, TOX3, TPRG1, TPSG1, TRAK1, TSHZ2, TTC38, TTPA, TXNDC15, UBE2D2, UBFD1, UNC5C, USP28, USP42, USP45, VAPA, VEGFA, VIT, VSNL1, VTI1A, WDR47, WDR7,
WTAP, WWP2, XYLB, YPEL2, YTHDC1, YWHAB, ZBTB26, ZBTB43, ZBTB6, ZBTB9, ZCCHC14, ZDHHC21, ZFHX4, ZFTA, ZHX3, ZNF154, ZNF304, ZNF365, ZNF566
